Organism: Xenopus tropicalis
Source: Gene Ontology annotations
Aspect: biological process
Evidence codes: ISS sequence or structural similarity

Genes annotated directly (1):
- nme6 (NME/NM23 nucleoside diphosphate kinase 6): acts upstream of or within, ISS

Further genes annotated to more specific terms (6):
LOC116407971, uck1, uck2, uckl1, upp1, upp2

GO term: pyrimidine ribonucleotide salvage
The pathway by which pyrimidine bases or pyrimidine ribonucleosides from pyrimidine nucleotide breakdown are converted back to pyrimidine ribonucleotides. The salvage pathway is important where there is no de novo pyrimidine nucleotide biosynthesis.
Identifier: GO:0010138
Parent terms: is a pyrimidine ribonucleotide biosynthetic process; is a pyrimidine nucleotide salvage
Child terms with annotated genes: UMP salvage (6); CTP salvage (4)
